Organism: Homo sapiens
Source: Harmonizome dataset HMDB Metabolites of Enzymes
Set type: metabolite
Association: protein-metabolite associations by manual literature curation
Measurement: association by literature curation

Genes (34):
- APOA1 (apolipoprotein A1)
- APOA4 (apolipoprotein A4)
- APOA5 (apolipoprotein A5)
- APOB (apolipoprotein B)
- APOC3 (apolipoprotein C3)
- APOE (apolipoprotein E)
- CD36 (CD36 molecule (CD36 blood group))
- CEL (carboxyl ester lipase)
- CES1 (carboxylesterase 1)
- CETP (cholesteryl ester transfer protein)
- CPT1A (carnitine palmitoyltransferase 1A)
- CPT1B (carnitine palmitoyltransferase 1B)
- CPT2 (carnitine palmitoyltransferase 2)
- DGAT1 (diacylglycerol O-acyltransferase 1)
- DGAT2 (diacylglycerol O-acyltransferase 2)
- LIPA (lipase A, lysosomal acid type)
- LIPC (lipase C, hepatic type)
- LIPE (lipase E, hormone sensitive type)
- LIPF (lipase F, gastric type)
- LIPG (lipase G, endothelial type)
- LPL (lipoprotein lipase)
- MGLL (monoglyceride lipase)
- MOGAT1 (monoacylglycerol O-acyltransferase 1)
- MOGAT2 (monoacylglycerol O-acyltransferase 2)
- MOGAT3 (monoacylglycerol O-acyltransferase 3)
- MTTP (microsomal triglyceride transfer protein)
- P4HB (prolyl 4-hydroxylase subunit beta)
- PLB1 (phospholipase B1)
- PNLIP (pancreatic lipase)
- PNLIPRP1 (pancreatic lipase related protein 1)
- PNLIPRP2 (pancreatic lipase related protein 2 (gene/pseudogene))
- PNPLA3 (patatin like domain 3, 1-acylglycerol-3-phosphate O-acyltransferase)
- PNPLA4 (patatin like domain 4, phospholipase and triacylglycerol lipase)
- SLC27A1 (solute carrier family 27 member 1)

Set: TG(22:1(13Z)/22:5(7Z,10Z,13Z,16Z,19Z)/20:4(5Z,8Z,11Z,14Z))
Link: http://www.hmdb.ca/metabolites/HMDB51873
